# beta-alanine:pyruvate transaminase activity

Organism: Sus scrofa
Source: Gene Ontology annotations
Aspect: molecular function
Evidence codes: IEA electronic annotation

Catalysis of the reaction: L-alanine + 3-oxopropanoate = beta-alanine + pyruvate.

Genes annotated directly (1):
- AGXT2 (alanine--glyoxylate aminotransferase 2): enables, IEA

Identifier: GO:0016223
Synonyms: beta-alanine-pyruvate aminotransferase activity
Parent terms: is a amino acid transaminase activity
